Organism: Caenorhabditis elegans
Source: WormBase development annotations

Genes expressed at this stage: WBPaper00040986 (84):
- nhr-49 (NR LBD domain-containing protein;Nuclear hormone receptor family member nhr-49)
- alr-1 (Homeobox ARX homolog alr-1)
- F16B12.6 (DUF7747 domain-containing protein)
- ceh-21 (Homeobox protein ceh-21)
- madf-10 (MADF domain-containing protein)
- unc-130 (Forkhead box protein unc-130)
- T22C8.3 (C2H2-type domain-containing protein)
- nhr-79 (Nuclear hormone receptor family member nhr-79;Nuclear receptor domain-containing protein)
- nhr-2 (Nuclear hormone receptor family member nhr-2)
- nhr-67 (Nuclear hormone receptor family member nhr-67)
- nfyb-1 (Nuclear transcription factor Y subunit nfyb-1)
- egl-5 (Homeobox protein egl-5)
- cdc-5L (Cell division cycle 5-like protein)
- pros-1 (Homeobox protein prospero homolog 1)
- nhr-23 (Nuclear hormone receptor family member nhr-23)
- dhhc-10 (Palmitoyltransferase)
- ceh-16 (Homeobox protein engrailed-like ceh-16)
- glp-1 (glp-1/Notch intracellular domain)
- lin-11 (Protein lin-11)
- hnd-1 (Hand transcription factor 1)
- ceh-32 (Homeobox protein ceh-32)
- sdz-38 (C2H2-type domain-containing protein)
- pbrm-1 (Bromo domain-containing protein;HMG box domain-containing protein)
- pal-1 (Homeobox protein pal-1)
- pha-4 (Defective pharyngeal development protein 4)
- ama-1 (DNA-directed RNA polymerase II subunit RPB1)
- tbx-35 (T-box transcription factor tbx-35)
- vab-7 (Homeobox protein vab-7)
- saeg-2 (Suppressor of activated egl-4 protein 2)
- elt-1 (GATA-type domain-containing protein;Transcription factor elt-1)
- C25D7.10 (TPT domain-containing protein)
- tlp-1 (Zinc finger protein tlp-1)
- F21D5.9 (C2H2-type domain-containing protein)
- mep-1 (MOG interacting and ectopic P-granules protein 1)
- nhr-171 (Nuclear receptor domain-containing protein)
- lin-39 (Homeobox protein lin-39)
- ceh-41 (Homeobox domain-containing protein)
- lsy-27 (Zinc finger protein lsy-27)
- sdz-28 (BTB domain-containing protein)
- eor-1 (C2H2-type domain-containing protein;Zinc finger protein)
- ceh-36 (Homeobox protein ceh-36)
- cnd-1 (Neurogenic differentiation factor 1)
- ceh-6 (Homeobox protein ceh-6)
- zip-8 (bZIP transcription factor 8)
- B0310.2 (C2H2-type domain-containing protein;Putative zinc finger protein B0310.2)
- mnm-2 (Zinc finger protein mnm-2)
- rbm-26 (C3H1-type domain-containing protein;RRM domain-containing protein)
- ges-1 (Gut esterase 1)
- eef-1A.1 (Elongation factor 1-alpha)
- mir-57 (ncRNA)
- tps-2 (Alpha,alpha-trehalose-phosphate synthase;Trehalose-6-phosphate phosphatase C-terminal domain-containing protein)
- hlh-16 (BHLH domain-containing protein)
- hlh-3 (Helix-loop-helix protein 3)
- nhr-68 (NR LBD domain-containing protein;Nuclear hormone receptor family member nhr-68)
- nhr-69 (Nuclear hormone receptor family member nhr-69)
- moe-3 (CCCH-type zinc finger protein moe-3)
- gadr-1 (pseudo)
- mab-5 (Homeobox protein mab-5)
- attf-4 (AT hook-containing protein attf-4)
- R144.3 (C2H2-type domain-containing protein)
- sup-37 (C2H2-type domain-containing protein)
- lin-26 (Transcription factor lin-26)
- pgp-3 (Multidrug resistance protein pgp-3)
- egl-27 (Egg-laying defective protein 27;GATA-type domain-containing protein)
- C50F7.5 (Basic proline-rich protein)
- sma-9 (Transcription factor sma-9)
- tbx-8 (T-box transcription factor tbx-8)
- swsn-7 (ARID domain-containing protein;SWI/SNF chromatin remodeling complex subunit swsn-7)
- cep-1 (Transcription factor cep-1)
- ceh-43 (Homeobox domain-containing protein;Homeobox protein ceh-43)
- die-1 (C2H2-type domain-containing protein)
- hlh-1 (Myoblast determination protein 1 homolog)
- rad-54.L2 (Helicase ARIP4;Helicase ATP-binding domain-containing protein)
- dpl-1 (Transcription factor dpl-1)
- nhr-25 (Nuclear hormone receptor family member nhr-25)
- myrf-2 (Myelin regulatory factor homolog 2, N-terminal)
- lin-32 (Protein lin-32)
- fkh-4 (Forkhead box protein fkh-4)
- dsl-1 (Delta-like protein dsl-1)
- tbx-11 (Putative T-box protein 11)
- dpy-31 (Zinc metalloproteinase dpy-31)
- hlh-26 (Helix-loop-helix protein 26)
- elt-6 (Transcription factor elt-6)
- tbx-9 (T-box transcription factor tbx-9)

Life stage: 259 min post first-cleavage Ce
The time period encompassing the 259th minute post first cleavage at 20 Centigrade with respect to Sulston's lineage tree.
Identifier: WBls:0000370
Parent terms: is a occurrent; is a C. elegans life stage occurring during gastrulation; part of gastrulating embryo Ce
